# BAZ2A (bromodomain adjacent to zinc finger domain 2A)

Organism: Homo sapiens
Source: ChEA3 tissue library, brain
Content: genes co-expressed with the factor in samples of this tissue

Co-expressed genes (300):
SRRM2 EEF2 CHD4 EPB41 KDM6B FASN ATXN2L ILF3 PLXNA1 MEX3A CACNA1H DOT1L MIDN CSNK1E RCOR2 ADAMTS7 SMARCA4 CYTH2 SF1 IGF2BP1 TRIM28 SF3A2 PBX2 VANGL2 PRRC2C
POLR2A HCFC1 PCBP4 DBN1 HNRNPUL1 RNF44 ACIN1 TCF3 KHSRP GOLGA2P7 AGRN MTA1 GPC2 ASCL4 HOXB3 BAG6 TUBB2B CNOT12 NES HMGA1 LMNB2 CTB-147N14.7 PCBP2 ZNF503 DCC
ARHGEF34P EFS PTBP1 YBX1 TSPAN18 CD24 PTMS LENG8 PTPRS DPYSL5 EFNA2 JUP SF3B2 MARCKSL1 TNRC18 ZNF618 IGDCC3 FOXP4 ZMIZ1 RBM33 PABPN1 PTK7 FSCN1 MSI1 SBK1
ARID1A CELSR3 SAFB PLEKHG2 PTPRF SEC16A IGF2BP2 PABPC1 OR2S2 SLC34A3 PRRC2A HIC2 LAMA5 PLCG1 WASH5P EWSR1 FIGNL2 AUTS2 SFPQ GREB1 CDH24 PRR12 EBF3 RPL28 AFDN
GCN1 KDELR1 CBFA2T2 CELF3 KMT2D FUS LTBP4 GANAB ACTG1 SMARCC1 CRABP1 PXDN FADS2 KIF26A SETD5 DDAH2 GIGYF1 PRRC2B CPXM1 PLXNB2 FBN3 PLXNA3 VAV2 ASXL1 CRABP2
SMARCD1 SRCAP NOP53 NCKAP5L MEGF6 ARK2C AP3D1 TTYH3 UBA1 SLC2A1 SRC KMT2B TUBB CRACD TP53I11 RGMA ARID3A ZNF664 PCGF2 HOXB2 WIZ AC117490.2 RAI1 NUCLEOLIN LRRN1
KHDRBS1 ZBED4 SUGP2 TRIM71 KDM4B LRP5 LDB1 NOTCH3 NOTCH1 CCNL2 NONO EP400 PHC2 ABL1 RP11-94P14.1 RP11-440D17.6 TUBB3 BRD2 FBRSL1 BRD1 TFAP2A AC079354.6 HNRNPL LRCH4 PHF21B
CTD-3105H18.5 CPSF1 SDK2 GREB1L TRIM40 U2AF2 MED15P8 LLGL1 MATCAP1 DTX4 HDAC6 CGB7 AFAP1 NOVA2 DLGAP4 XKR7 RPL8 MAPKAPK2 AKAP8L FBRS HSPG2 CDHR5 KDM5C PRKCSH ANKRD11
CBX2 EP300 ISYNA1 PTCH1 POU3F2 SLC25A29 ZNF608 RBM15B SMARCB1 ZSWIM4 NSD2 EPHB2 OBSCN MACROH2A2 DUSP8P5 CHD7 BAHCC1 MICAL1 IGSF3 RPL7A CROCC PCBP1 NEO1 REM2 SSRP1
EIF4A1 DISP3 WDR6 DCAF15 IGFBPL1 TNFRSF10B AL034550.1 RP11-163O19.11 MNMIP1 SRRM4 NR2F1 LMNB1 RP11-149F8.3 PLPPR3 HNRNPA3 TRRAP AC010970.2 KIRREL1 H1-0 BCL9L ZFTA IRX1 MDK ZNF703 DDX39B
RCC2 RP11-578O24.2 HDGF HSF1 RPL17 WDR86 TBC1D16 PATZ1 SCRIB RP11-738O11.13 COL18A1 GDF11 PELP1 PKDCC DCHS1 ATF4 BOC MAML1 RPL4 RPL10A RPL19 TGIF2P1 ANKRD13B HNRNPM LMBR1L
HNRNPD MEIS2 RPS24 SH3GL1 AKT1 FAR2P4 EHMT1 NYNRIN LPAR2 SREBF2 SOX13 NUP210 RPL18 MED24 TKT MTNR1B DPYSL4 GMIP MAP6 CPSF7 DHX9 H1-10 HNRNPU SEMA6C KRTAP5-1
